# chemical compound accumulation: decreased (lysophosphatidic acids)

Organism: Saccharomyces cerevisiae S288C
Source: Saccharomyces Genome Database phenotype annotations

Genes whose perturbation gives this phenotype (1):
- PHM8 (bifunctional nucleotidase/lysophosphatidic acid phosphatase): overexpression, classical genetics PMID:18234677

Parent terms: is a chemical compound accumulation: decreased
